microRNA set: UCACUGG
Species: Homo sapiens
Database: miEAA, miRBase Seed family mature

microRNAs (1):
hsa-miR-653-3p
